Transcription factor: MYRFL (myelin regulatory factor like)
Species: Homo sapiens
Database: ChEA3 tissue library, liver
Content: genes co-expressed with the factor in samples of this tissue

Co-expressed genes (300):
COL4A5, TBC1D3K, SPINT1, ZNF204P, PRSS46P, HSP90B1, COL4A6, OFD1, CRELD1, SLC1A3, RP11-420K14.1, AC013268.3, PDIA3, TMEM50B, NRDC, HSPA5, PDIA4, LGI4, ESRP1, SLC25A36, ZNF558, C1orf116, PLEKHH1, FLRT3, MANF,
CXCL17, CNKSR1, PDIA6, MAGED4B, ANAPC4, DRAXINP1, LCN9, ZSCAN4, DNAJB11, SPINK1, S100A13, GAS2L1P2, RFX6, CAPRIN2, MIA-RAB4B, TSPYL2, OVOL2, ZNF165, HNRNPA1P27, GGTLC5P, PTPRM, GGT3P, HYOU1, MOSPD1, NEDD4L,
ANO9, APOOP4, F11R, FAM9A, OCLN, RP11-642E20.3, CLDN18, MOB3B, AC226119.4, FYRD1, ZNF211, CDC42BPG, MS4A18, VN1R51P, ZNF761, MAGED1, RPRM, OR8Q1P, GULP1, ZG16, CRELD2, HNRNPA1P64, GOLM1, IGF2BP2, PKDCC,
ZNF177, MYO3A, ZNF223, NAP1L4P1, EBF4, SSXP10, OSBPL2, CH17-248H7.2, ZSCAN12P1, EDA2R, AP1G2, IGSF3, AFP, SLC9A6, ERMP1, SMARCA1, MANBA, RCBTB1, UBE2Q2, HOOK3, KCND1, DOCK3, HS6ST2, DMRTC1B, CTD-2331H12.5,
CASK, EQTN, OTX2, HERPUD1, CTD-2503O16.1, EPCAM, SEMA6A, ZNF160, RAB15, DSC2, DUSP13B, CDS1, TRNP1, CALR, ZNF432, PLXNA3, ATP2A2, ENTREP2, TCEAL9, AK4, H2AP, MORF4L2, RP11-1223D19.5, TOP3B, PGF,
LAMA1, CEACAM19, RAB5B, WSB1, SEC31A, MERTK, DMKN, OOSP2, BATF3, TMEM31, LRRC1, BCORL1, ZMYM3, ISX, TMED9, IL37, PRSS16, VSTM5, RP11-417L14.1, ATP9A, LARP4B, TOP6BL, AFDN, HEPH, ERP44,
CAPN12, FLRT2, SLC35A2, GTF2IP4, SUCO, ALOX15B, SH3YL1, RP5-1187M17.10, ADGRF4, FAM219B, PDCL3P4, AC112229.1, JPT2, MIS12, ENPP7P11, GPC3, RAB17, PWWP3B, BRICD5, PABIR2, CTAGE8, DDIT3, IHH, PARP6, DSG2,
TMEM164, OCRL, KRTDAP, GOLGA8A, DNASE1, CPT1B, CDX2, SRC, WASH6P, RGL3, ZDHHC7, AC078899.3, ZNF614, IST1, EDA, GGTLC3, CYMP, ZNF415, PARM1, PRDX4, MSTO1, SI, CTD-2528L19.3, ASB12, STT3A,
SLC44A3, CBX3P6, HIF3A, SOS1, POLI, PRKCSH, DDOST, PPP2R3A, OVOL1, SEL1L, HMGB3P31, NR0B1, ZBTB40, CCDC120, PRPF39, STX3, DNAJC3, XXBAC-BCX105D18.9, RFPL3, SETD6P1, STK26, MAP3K15, MEP1A, SCMH1, BEX4,
NUCB1, NPEPPS, ATP1B1, YTHDC1, TNFRSF10B, TCEAL8, RGPD6, GRIP1, VANGL2, ZDHHC9, TMEM51, GANAB, CACNA1F, ASXL1, SLC26A7, RP11-134F2.8, MARCHF6, STK39, MYRF, TMC4, MSTO2P, SNX24, FAM174B, LHFPL2, HOOK2,
MOV10, GOLGA6L4, TUT4, RP4-730K3.3, CNOT11, REEP1, STXBP2, CATSPERH, YWHAZ, TMEM185A, GGA3, RHOC, CANX, CIB2, ZNF391, AC074141.3, ABCA12, MBD1, FAM193B, CLEC18C, JADE3, MIER3, CCNL2, CD3D, NSUN7,
KDM5C, DHX32, RPN2, P2RY6, TFCP2L1, SMARCE1P5, RP11-642E20.5, ZNF607, FAR1, DUOX2, NT5C2, SYT6, AKAP17A, TRPV6, TMEM41B, DNAJC15, RP5-862P8.2, RP11-560L11.1, MRPL18, DAGLA, EFNB2, CENPT, SYTL5, HEPACAM2, OTUD5
